MAPK9 (mitogen-activated protein kinase 9)
Homo sapiens, KEA3, PhosphoNetworks.rawKSI library

Content: substrates found on protein microarrays (PhosphoNetworks)

Substrates (114):
ABI2, AK2, ANKRD1, ARHGAP20, ASCC1, ASPSCR1, BCL3, CAMKK1, CC2D1A, CCDC97, CD99L2, CHGB, CSDC2, CSRP1, CSRP3, CTTN, DAZAP1, DCP1A, EIF2AK2, EIF4A2, EIF4B, EIF4ENIF1, EIF4H, EP400, ERAL1,
ERCC6L, ERF, ETS1, ETV7, FAM110D, FGR, FIP1L1, GATA3, GPBP1L1, HAGH, HHAT, HNRNPUL1, ID1, KHDC4, KHDRBS2, LIG1, LZTFL1, MAGEA12, MAGEA9, MAGEB6, MAP3K8, MAPK7, MATR3, MBNL3, MDFI,
MDM2, MDM4, MED28, MEF2A, MITF, MLX, MPP1, MT-CO1, MTA1, NCOA4, NELFA, NFATC3, NOC2L, NOL7, NUP133, NUP35, OTUD7B, PDLIM5, PDS5A, PHF1, PINX1, PKNOX1, POP7, PPP1R13L, PRDM10,
PRKAR1A, R3HDM2, RAD23B, RBM17, RBM46, RBPMS, RPA2, RUNX1T1, RUVBL1, SMAD4, SMARCC2, SNRNP70, SOX10, SPAG7, SSBP3, SSBP4, SSX3, STON1, SUPT5H, TBR1, TBX20, TERF2IP, TFPT, TREX1, TRIM24,
TRIM28, TRIP10, TSC22D4, TSPYL3, UBE2E2, UBXN1, UTP18, XPO1, XRCC4, ZHX1, ZMYM3, ZNF34, ZNF428, ZYX
